Gene list: JVM3
Species: Homo sapiens
Database: Harmonizome dataset CCLE Cell Line Gene Expression Profiles
Description: disease: leukemia, chronic, B cell (Cell Line Ontology, CLO_0007048)
Set type: cell line
Association: gene-cell line associations by differential expression of gene across cell lines
Measurement: gene expression by microarray

High expression (557):
SPIC, CLEC4C, IGHV3-7, TBX22, PLEK, LOC728175, IGHM, ATF5, ISCU, UPB1, OAS2, RAB21, IGHV3-23, BTG1, FMNL3, CDK17, TAPBPL, GORAB, AXDND1, CALHM1, SELL, CDC42SE2, CD48, CACNG3, PXDNL,
CES5A, CYLD, SNX25, EBI3, DNAJC14, CCDC50, WDR11, FCER2, PPTC7, CD80, CHFR, NFKB2, PAOX, LPA, CD86, P2RX7, BCL2L10, CCL22, MON2, VNN2, MAP3K5, ZBTB32, LOC100127974, FICD, PARP14,
ILDR1, OR2B6, LOC100506107, RILPL2, CXCL9, POPDC2, TNIK, TLR7, DNAH7, WASHC4, TMIE, LYLDT1, EGOT, LOC100507389, TREX1, B3GNT2, FNBP1, SMG1, LAMP3, CYTH1, APOL3, TNFAIP8, SAMD9L, ENTPD1, CBX7,
C5AR1, XPC, IL4I1, XRN1, DNAJB9, MCOLN2, SCARNA2, AQP9, CCR7, LOC100130100, LNX1, PILRA, SNX11, KDM2B, NCF2, LINC00158, EDEM1, ADPRH, GPSM3, LCE1B, MIA2, IRAK3, RUNX3, TACC1, THG1L,
LILRA4, OTP, ARMH3, ISG20, ETV6, LY75, LOC100507616, IRF7, TMSB4Y, ADA2, SLC10A2, PLA1A, PIGR, MAB21L3, NFKB1, ZNF385C, NEK8, SLC39A9, BCL2A1, PPM1A, MIR155HG, IFNA2, H2BC17, LGALS14, FGD2,
RGS1, SLC10A7, UNC119, NFKBIA, GVINP1, COX7A2L, IER5, DENND4A, UGT2B17, LRRK2, UTS2B, HELB, NINJ2, FLJ25758, ITGAL, ARHGAP17, IL12B, SMARCA2, DUSP22, PARM1, ELK4, ZFAT, PPARGC1B, SPATS2, PCDH11Y,
DUSP2, TNFAIP3, ZC3H7A, TNFRSF13B, PMAIP1, SPCS2, ITPR1, IFNB1, DNASE1L3, INHBE, LOC100506258, ARHGAP31, CLYBL, ZC3H12D, GPR15, HERPUD1, SERP1, CLINT1, H2AC16, RUBCN, DENND2D, CLUHP3, LAIR2, BAZ2A, ARIH2OS,
ABCB9, CD40, THEMIS2, HCG26, JAK3, DAPP1, XPOT, PKHD1L1, GHR, CLDN14, C9orf57, ANO3, CRTAM, PNOC, HLA-E, PPM1K, UVRAG, KDM5A, SMAP2, ZNF140, NACA4P, PPCDC, SESN2, BATF, TRAF3,
MKNK2, ZNF341, CNR2, THSD7B, TAPBP, LOC100506797, SLAMF1, DPPA4, RELB, CSTA, IL21R, CLEC2D, USP19, ZCCHC8, LOC400958, EPM2AIP1, CIMAP1B, BTLA, DDHD1, STAT2, SART3, LARGE1, AKAP13, TREML2, ZNF267,
CD27, GPR84, P2RX4, LOC152225, C1RL-AS1, SHMT2, CPNE5, FAS, CCL4, LY9, TNFSF9, ETFBKMT, TMEM140, CD300A, ALDH1L1, TRIM22, IFI44L, PAN2, CD83, LYN, SEL1L, FCMR, CCPG1, UFL1, IGKC,
SUB1, RIPOR2, SLAMF6, TRIM69, LOC554206, TRAJ41, FFAR2, UBXN4, LTA, TINF2, TRAF1, PLAC1, CYTIP, RORA, PRKCB, UNC13C, HVCN1, LILRB1, CD69, BTN3A1, PRRT3, LOC100507424, NFKBIE, AHSP, CCDC32,
MSL3, ARHGAP6, CREBRF, VHL, ASB8, NLRP1, CCR9, SLAMF7, KRTAP17-1, CCND2, HLA-F, WARS1, SP100, PTPN6, BCL2, PATL2, P2RY10, ALDH1L2, TNFSF14, RAD9B, WNK1, IL23A, LILRB4, STX11, XAF1,
GRM7, USP4, NFKBIZ, MEI1, RAP1A, SLC6A4, COL24A1, TIFA, VPS13C, LOC731424, USP15, CD74, SPRYD3, FBXW7, ADAMTS20, TNFRSF13C, JMY, MAP4K1, EVI2B, MIR29C, HYAL4, PARP15, ISG15, BIN2, TRADD,
MAGEB6, NLRP11, TFEB, SAMD3, FGR, ST6GAL1, CLECL1, HCLS1, TENT2, ICAM3, CD53, PSMA3-AS1, PLXNC1, PHC3, SHISA8, SP110, TNFRSF8, GPR65, PLAAT2, GPR132, USP3, IKZF2, MOB3A, LOC284837, MAGEB1,
APOBEC3G, ARMC12, ZNF384, LRRC25, SCAF11, REPS2, SELENOK, TMEM268, DRC9, NCOA3, CLDND1, IL3RA, RNF41, IQSEC1, TMEM106A, CCR8, TBK1, SLFN13, LOC374443, KDM8, RFX3, EHD4, ST8SIA4, CR2, WDR91,
GPR183, HLA-DPB1, TLK1, LINC02381, F13A1, SENP1, RMC1, LY86-AS1, MIR4500HG, CTSS, MARS1, DTX3L, LORICRIN, NEXMIF, CFAP54, HCK, DSC1, LINC00515, TYROBP, RASGRP1, SERPINB9, ANKRD33B, HHLA2, SLCO5A1, SSR3,
TIGIT, MBNL1, HLF, CFAP97, GPRC5D, CETP, IRF9, BLK, BHLHE22, SLC38A1, ADGRE1, LOC100507006, IRF4, ITPR2, IL7, SLC25A45, SPAG5-AS1, IL12A, BATF3, CCDC28B, CBLN3, MTMR4, DNAH9, FOXN3, CTH,
ANKRD36BP2, DNAI2, DGLUCY, LIMD1, LOC100506851, POGLUT1, DNAJB14, UFM1, FLJ13224, SERPINB10, MTDH, PIKFYVE, CYB5R2, MAP3K8, AFTPH, MZB1, CHMP4A, MNDA, PPFIBP2, ATXN7, TRAFD1, IFIH1, GPR34, RIC1, LY86,
TAOK3, SLC25A6, MS4A1, FAM218A, BRAP, ST20, ZPBP2, TBC1D4, C20orf204, SNX29, ARAP2, ATP5MC2, BCAS3, NCALD, IQCB1, CHD2, ABCA12, WDR48, NR3C1, RAB39B, SP140, CC2D2B, CLIP1, APBA3, UBE2E1,
TNIP1, ABCA6, FKBP11, NLRC5, TYK2, BLNK, AICDA, ERP29, SLC33A1, TMCC3, ZBTB1, YAF2, STK4, AFF1, SMC1B, IL27RA, OGT, OAS1, PIM2, TBC1D15, RNASE6, ITGB7, MYBPC1, CLIC2, NLRP4,
UTY, STK10, GABRA4, CD37, LYSMD2, HLA-J, RASGRP3, IGHV3-9, CD22, KCNMB1, IRF2, HLA-DOB, INPP4A, ATP2B1, LGALS2, POLK, UBE2J1, CD274, MX2, PCMTD1, LOC284561, NFE2L1, NT5C3A, SLC25A38, IGHD,
ADAR, PTGIR, GIMAP8, CIMAP2, IL2RB, RAPGEF1, ZDHHC18, TNFRSF17, CRTC2, TRAF3IP3, CNBP, PPM1M, RPL15, UBR5, LAPTM5, HCG22, TRIM4, BMF, P2RX5, SASH3, ASPHD2, GFPT1, IGFLR1, TRAT1, ROBO1,
SPTY2D1, EIF2AK2, IPCEF1, CFLAR, POU2F2, TULP2, SSH2

Low expression (295):
SELENOW, GLA, FAM219A, SRGAP2, MAP4K3, ASB13, EXD3, ANKMY2, BZW2, PPP1R37, KDM5B, LOC100505666, REXO2, GCKR, NFATC2, SNX13, KIF3C, ACOT6, MEX3D, PHACTR3, WNT3, TSPAN13, ANLN, IGF2-AS, RELL1,
TNP2, PPP1R17, HDAC4, SMIM3, SNTA1, COPS6, SLC25A2, RBM12B-AS1, ENDOV, GP9, HEBP1, TNNI3, ZNF30, TUBB4B, PNMT, PGP, VAT1, STK39, AKNAD1, KIFC3, LRFN3, PCYOX1, CALM2, LOC100130548, PIERCE1,
LRRN4CL, LRP1, PLXNB3, GIPC1, ZNF555, CCSAP, NAXE, SLC25A15, TRIP13, STX3, CERS2, ZNF629, MAP3K20, SACK1D, HOXA13, RFX2, DAB2IP, ARF5, CREB3L3, BSN, MED13L, RUSC1, LRP11, MOK, PIGQ,
LOC100506790, SETD7, ZNF846, LOC642852, PYGL, SYNGAP1, ZC3HC1, CTSF, MC1R, NEUROD6, AHI1, NR2F6, LRRC63, ACP6, GSX1, SUFU, PRDX6, ACVR1B, ZDHHC9, STRIP2, PHC2, HAT1, ZIC5, IQCF4P, TERB2,
TTL, RAB23, SIGMAR1, PCP2, PLPPR3, MAST1, CTSV, BBS2, DAO, CSE1L, CERS6, MAST2, PC, NLGN2, MOCS2, TSC22D1, LPP, TUBG1, ZNF251, RNFT1, MAPK8IP1, CCM2L, THBS3, CLBA1, MPP2,
ERCC6L, POLD2, NECAB3, RAB40C, NRBP2, TMEM221, IL20RA, HACD3, CFAP119, DNAJB1, ZNF57, DNM1, MXI1, CANT1, POMGNT2, ATP6V0E2, ACVR1, RPE, ACSS2, IGHV3-72, IQCN, RCAN3, ZAR1, SCCPDH, ABCA17P,
ETNK2, TBX5, SPATA33, PSRC1, TENT5B, BAIAP2, NUDT14, CRNDE, OAT, FNIP2, SNX16, SBF2, AAMDC, KCNF1, SLC17A7, NTN3, TMEM106B, COLGALT1, ZBED8, P4HA2, CSN3, RIN1, IFTAP, KHDRBS2, MIMS2,
NPBWR2, SLC39A4, ZNRF4, FGA, ATP13A2, GABARAPL1, DTYMK, CXXC1P1, HOATZ, ARHGAP32, PSPN, ACTN3, FBXO28, NFIL3, PELI3, JAKMIP1, PPIC, KREMEN1, PCDH11X, WDFY3-AS2, GPR32, RGS2, TNP1, TOP6BL, SELENON,
KIF20A, ADCY9, NR1H3, ID1, PHYH, PGM2L1, NYNRIN, STXBP1, ZNF214, PSMD1, FAM234B, KIF7, STRA13, RALGPS2, CCK, GRIK5, SEMA4F, LOC100287576, MTCH1, DBF4B, WDSUB1, GGTA1P, ANO7, ITM2B, DUSP3,
INHA, UNC13B, OAZ3, PLEKHA1, PROS1, ENAH, SLC4A3, MAP3K20-AS1, MAGI3, ACO1, KIAA0825, PSCA, ZNF514, LRFN4, C9orf50, ADAMTS13, KATNAL2, ARPC1A, LYNX1, TRIQK, GSTA1, AURKA, SOD1, MICALL2, CERS1,
RBFOX2, TEAD1, CCNB1, OTX1, PPME1, AGTRAP, PRKCA, KLHDC10, TTYH1, ATP8A2, GPR161, TMEM17, OLFM4, APOF, KRTAP4-8, CCDC149, PITPNM2, SLC41A1, GPR153, TMEM132A, CNGA4, OTOR, MMP27, WFDC10A, KRTAP1-3,
TM2D2, METRN, PRKCZ, PCDH15, GRIN3B, NSMF, FLJ30679, CDR2L, SNRPD3, ARHGAP5-AS1, HAS1, ANKRD50, MAFG-AS1, CTNNAL1, ADRA1D, GREB1, GZMA, DTX3, ARHGEF26-AS1, ELAVL4
